# calcium channel activity

Organism: Candida dubliniensis CD36
Source: Gene Ontology annotations
Aspect: molecular function
Evidence codes: IEA electronic annotation

Enables the energy-independent facilitated diffusion of a calcium ion through a transmembrane aqueous pore or channel.

Genes annotated directly (1):
- FLC2 (flavin adenine dinucleotide transporter): enables, IEA

Identifier: GO:0005262
Parent terms: is a monoatomic cation channel activity; is a calcium ion transmembrane transporter activity
